Organism: Homo sapiens
Source: miEAA, TransmiR Transcription factors precursor

microRNAs (1):
- hsa-mir-155

microRNA set: BCR
